Organism: Mus musculus
Source: DoRothEA, low-confidence levels D and E
Confidence scale: A (highest, curated) to E (lowest, predicted from motifs or co-expression)

Confidence E, positive mode of regulation (625):
Synrg Magee1 Rsrc1 Washc5 Armc8 Kidins220 Zfp609 Nkap R3hcc1l Ash2l Ncoa2 Trim39 Rpap3 Gne Sppl3 Naa30 Cnnm2 Tdpoz1 Cyp2u1 Kpna6 Lancl1 Ttc21b Tnrc6b Akap10 Spopfm3
Nbas Usp8 Gtf3c1 Rnf14 1110059G10Rik Usp5 Xrcc1 Hmg20a Rnf40 Mcm4 Tdpoz5 Nup88 Slc25a26 Skic3 Terf2ip Bod1l Zfp872 Acbd5 Paf1 Ncor1 Dhx57 Spopl Kansl1 Camsap1 Ip6k1
Ddb1 Heatr5b Pbx1 Alkbh1 Fyco1 Crebbp Larp7 Wdr20rt Bbs7 Orc3 Pabir1 Tcf20 Gbf1 Virma Ctcf Ppp1r21 Cep162 Oard1 Ckap5 Pard3 Nek9 BC004004 Ylpm1 Uvrag Bcas3
Sin3a Bbs4 Klhl20 Arid4a Tyw2 Sp4 Trim32 Zfp407 Cdk12 Rtf2 Tdpoz2 Wdr48 Klhdc2 Terf2 Marchf8 Zfp317 Eif3l Ssbp2 Foxj2 Osbp Metap2 Herc1 Neo1 Supt5 Mcph1
Fbxo8 Prpf6 Vps39 Rnf185 Ncoa6 Dctn4 Slu7 Dmxl1 Cep63 Pot1b Smg6 Rnf214 Helq Klhl7 Celf2 Prune1 Pigo Arid1b Gle1 Snrnp200 Gramd2b Apool Wdr31 Phlpp1 Dnajc13
Znhit3 Sec31a Vezf1 Rab5b Cdc40 Kifap3 Cog1 R3hdm2 Zer1 Kat5 Zfp777 Vipas39 Slc4a1ap Arnt Strn Pcif1 Ebag9 Golga1 Ankrd13a Mbd5 Asb8 Dync1h1 Gigyf2 Nup37 Slc9a6
Unk Dyrk1a Exd2 Eif4enif1 Trappc11 Zfyve26 Tubgcp3 Brap Mrpl49 Thumpd1 Tmem245 Drosha Zyg11b Nipbl Setd2 Rfc1 Rprd2 Atf7 Fam120c Mta3 Lrpprc Cds2 Cnbp Fam222b Zcchc4
Zfp287 Kbtbd4 Taok3 Snx2 Pias1 Trim24 Rhbdd1 Pds5b Sufu Ccdc50 Dym Tecpr2 Rtf1 Nup133 Zfp318 Sall2 Herc2 Taf3 Pot1a Kmt2a Exoc6b Appbp2 Wls Ralgapb Ap4s1
Rabgap1 Spopfm1 Sec24b Chtop Rrm1 Aebp2 Sap130 Fam117a Ppp2r5c Top2b Pik3cb Smarca5 Hnrnpul1 Mapk14 Nucks1 Zc3h14 Lrba Rsbn1l Oser1 Wbp4 Ecd Phf20 Moap1 Vps11 Fam120b
Cse1l Pex19 Marf1 Tfdp2 Hbp1 Zfp957 Tab2 Fxr2 Hsf2 BC005624 Zzz3 Fuom Mmut Aqr Polr3c Cnot1 Zfp148 Morf4l1 St13 Pip4k2c Vwa8 Depdc5 Smcr8 Cnot10 Mrps27
Mllt10 Spin1 Atp6v1b2 Ppig Terf1 Srrd Zscan12 1110004F10Rik Ipp Xrcc5 Lnpep Gpatch1 Polr2c Qrich1 Gtf3c3 Kdm5a Stag2 Zc3h10 Rbbp4 Cep295 Tdpoz6 Eapp Nubpl Epc1 Fbxo3
Faf1 Kif13a Trim23 Cdc73 Mbtps2 Wac Fam193a Lrig3 Kdm3b Ubox5 Calcoco1 Prpf8 Pithd1 Baz1b Itpr1 Dync1i2 Tspyl5 Cdca7l Stx17 Rad50 Atl1 Parn Crkl Kdm4a Ciz1
Tmx4 Fam8a1 Plrg1 Gemin5 Cnnm3 Ap3m1 Rnf20 Hectd1 Tfip11 5730455P16Rik Nudt21 Naa35 Fbxo25 Utp18 Braf Mtrex Xab2 Akap11 Zfp592 Arl3 Pmpcb Orc4 Tgoln1 Tdpoz9 Hapstr1
Cep68 Kdm1a Ube3b Lsm14b Mef2d Usp20 Arfgef1 Brd8 Lars2 Pafah1b1 Uri1 Pcca Nemf Tango6 Hacl1 Kctd18 Dcp1a Slc7a6os Dennd6a Vps45 Fbxo21 Smu1 Dstyk Wdr47 Ccdc171
Maml1 Zfy2 Supt16 Clasp2 Xpc Rnf38 Rab3gap1 Atrn Psip1 Rchy1 Ift74 Tmem209 Arhgap10 Cbll1 Septin7 Zfyve1 Kat6b Ift38 Vps35 Thada Zfp398 Chd4 Arhgef9 Sart3 Scaf8
Bbs2 Cul3 Nfx1 Numa1 Dbt Cdkn2aip Micu1 Napa Bckdha Gabarapl2 Wdr82 Fbxo38 Cdkn1b Tnks H2az2 Tbc1d25 Ube3a Zfy1 Lca5 Ccdc127 Tmem185a Senp2 Dhx40 Wdr70 Rpa1
Suds3 Ube4b Cwf19l2 Brd3 Cdk5rap2 Ubap2 Add1 Ggnbp2 Actr6 Prkn Tspyl4 Dis3l Bud13 Trappc8 Lonp2 Tsc22d1 Mthfd1 Heatr6 Dcp1b Mkrn1 Scaper Brd7 Ptbp2 Mga Rttn
Dclre1c Samtor Ate1 Ric8b Tbp Mecp2 AW549877 Rspry1 Rbbp7 Zmym4 Spg11 Tlk2 Cmtr1 Tdpoz4 Upf2 Krit1 Kmt2c Mphosph8 Det1 Pdcd7 Ift81 Nsd3 Smc3 Nr3c2 Ik
Lin52 Elp2 Lrch3 Mtmr4 Nbr1 Taf1 Cpne3 Spopfm2 Ptpra Sik3 Prkab2 Rps6ka5 Pwp1 Miga1 Adnp Smarca2 Ppp3cb Tdpoz8 Fam185a Bsdc1 Stam Mettl16 Ash1l Sf3a1 Exoc4
Ubr2 Rad21 Shprh Mxi1 Ddb2 Tesk2 Tdpoz3 Tox4 Erc1 Clcn6 Vamp2 Fkbp15 Nub1 Wdr35 Usp33 Sp2 Casc3 Fbxo42 Unc50 Herc3 Setdb1 Fto Cep120 Chd6 Steep1
Xpo7 Alms1 Ppme1 Bptf Nbea Lysmd1 Cwc27 Csnk2a1 Jak1 Hmces Tmem192 Tdpoz7 Togaram1 Psmf1 Ubqln2 Cryzl1 Brd8dc Kansl1l Eps15l1 Btbd9 Mlh3 Bbx Ddx6 Ythdc1 Vps41
Dpf2 Arih1 Tmem184c Smarca4 Rbsn Phf14 Ercc3 Elp1 Pcm1 Gpatch8 Zfp687 Clasp1 Cstf1 Nfatc3 Pik3r4 Cipc Tcfl5 Atp9b Mkrn2 Aff1 Fam161b Usp25 Armh3 Npat C2cd5
Tsr2 Rsbn1 Nup155 Nrde2 Tapt1 Otud7b Dync1li1 Tnpo3 Med6 Tor1aip1 Phf3 Washc2 Wdr7 Focad Mmgt1 Epg5 Ccndbp1 Crnkl1 Cdc5l Bub3 Tmed8 Smad4 Stambp Cdc23 Zc3h13
Rpgrip1l Chd8 Rsf1 Paip2b Ascc1 Tgfbrap1 Cul4b Cnot4 Tm9sf4 Rpa2 Bicral Pik3c3 Zfp174 Nudcd3 Rnf111 Ep300 Fbxl3 Zfyve9 Lrrc47 Cul2 Ccp110 Dhx8 Mat2b Smarcc1 Rragb
Ddx24 Glg1 Ipo8 Plekha5 Pja2 Ddx50 Supt20 Capn7 Polr2b Coil Lsm14a Umad1 Epc2 Ttf1 Huwe1 Snw1 Wdr20 Ambra1 Klhl12 Senp1 Emc1 Mettl14 Yeats4 Cdkal1 Sirt1

Transcription factor: Kat7 (K(lysine) acetyltransferase 7)
